GO term: midbody
Species: Homo sapiens
Database: Gene Ontology annotations
Description: A thin cytoplasmic bridge formed between daughter cells at the end of cytokinesis. The midbody forms where the contractile ring constricts, and may persist for some time before finally breaking to complete cytokinesis.
Identifier: GO:0030496
Parent terms: is a cellular anatomical structure
Child terms with annotated genes: Flemming body (25)
Aspect: cellular component
Evidence codes: EXP inferred from experiment; IBA biological aspect of ancestor; IDA direct assay; IEA electronic annotation; IMP mutant phenotype; ISS sequence or structural similarity; NAS non-traceable author statement; TAS traceable author statement

Genes annotated directly (154):
- ABRAXAS2: colocalizes with, IDA PMID:26195665
- AGBL5: located in, IDA PMID:23085998; IEA
- ALKBH4: is active in, IBA | located in, IDA PMID:23673617; IEA
- ANKLE1: located in, IDA PMID:36825683; IDA PMID:37216589; IDA PMID:41361016; IEA
- ANKRD45: is active in, IBA | located in, IDA PMID:31208154
- ANLN: located in, IDA
- ANXA11: located in, IDA PMID:15197175
- ANXA2: located in, IDA PMID:15166316
- ARF6: is active in, IMP PMID:16148947
- ARL2BP: located in, IDA PMID:16525022
- ARL3: located in, IDA PMID:16525022
- ARL8A: located in, IDA PMID:15331635
- ARL8B: located in, IDA PMID:15331635
- ATXN10: located in, EXP PMID:21857149; IDA PMID:25666058; IEA
- AURKA: located in, TAS PMID:19774610; IEA
- AURKB: is active in, IBA | located in, IDA; EXP PMID:16179162; IDA PMID:17726514; TAS PMID:19774610; 2 more
- AURKC: is active in, IBA | located in, IDA PMID:15670791; TAS PMID:19774610; IEA
- BIRC5: located in, IDA PMID:11069302; IDA PMID:11084331; IDA PMID:15665297; IDA PMID:16291752; 2 more
- BIRC6: located in, IDA PMID:18329369
- C6orf89: located in, IDA PMID:23460338; IEA
- CCDC124: located in, EXP PMID:23894443; IEA
- CCDC146: located in, IDA PMID:38441556; IEA
- CCDC66: located in, IDA PMID:35849559; IEA
- CCDC69: located in, EXP PMID:20962590; IEA
- CDC42: located in, IDA PMID:15642749; IEA
- CDCA8: located in, IDA PMID:22724069
- CDK1: located in, IDA PMID:11069302
- CDKL5: located in, IDA (existence starts and ends during mitotic telophase) PMID:28740074
- CENPE: located in, IDA (existence overlaps mitotic telophase) PMID:2022189; IDA (existence overlaps telophase) PMID:9763420
- CENPF: located in, IDA PMID:7651420
- CEP126: is active in, IBA | located in, IDA PMID:19799413; EXP PMID:24867236; IEA
- CEP44: located in, TAS PMID:21399614; IEA
- CEP55: is active in, IBA | located in, IDA; IDA PMID:20186884; IDA PMID:21310966; IDA PMID:28264986; 3 more
- CHMP1A: located in, IDA PMID:26040712; IEA
- CHMP1B: located in, IDA; IDA PMID:26040712; IEA
- CHMP2A: located in, IDA PMID:26040712; IEA
- CHMP2B (charged multivesicular body protein 2B): located in, IDA PMID:26040712; IEA
- CHMP3: located in, IDA PMID:26040712; IEA
- CHMP4A: located in, IDA PMID:22724069; IDA PMID:26040712; IEA
- CHMP4B: located in, IDA PMID:21310966; EXP PMID:22422861; IDA PMID:22724069; IDA PMID:26040712; 1 more
- CHMP4C (charged multivesicular body protein 4C): located in, IDA PMID:22724069; IDA PMID:26040712; IEA
- CHMP5: located in, IDA; EXP PMID:17853893; IDA PMID:26040712; IEA
- CHMP6: located in, IDA PMID:26040712; IEA
- CHMP7: located in, IDA PMID:26040712; IEA
- CIAO2B: located in, EXP PMID:29848660; IEA
- CLIC4: located in, IDA PMID:14569596
- CRMP1: located in, IDA PMID:19799413
- CTDP1: located in, IDA PMID:22692537; IEA
- CTNND1: located in, IDA PMID:15166316
- CYLD: colocalizes with, IDA PMID:17495026
- DAPK3: located in, IDA PMID:38009294; IEA
- DCDC1: is active in, IBA | located in, IDA PMID:22159412; IEA
- DCTN3: located in, EXP PMID:9722614; IEA
- DDX11: located in, IDA PMID:17105772; IEA
- ECT2: located in, EXP PMID:15254234; IDA PMID:15545273; IDA PMID:16103226; IDA PMID:16394104; 4 more
- EML3: located in, IDA PMID:18445686; IEA
- EML4 (EMAP like 4): located in, IDA PMID:25789526; IEA
- ENTR1: is active in, IBA | located in, IDA PMID:23108400; IEA
- ERH: located in, IDA PMID:15166316
- EXOC3: located in, EXP PMID:18756269; IEA
- EXOC5 (exocyst complex component 5): located in, EXP PMID:18756269; IEA
- EXOC7: is active in, IDA PMID:16148947
- FIRRM: located in, IDA PMID:34260926; IEA
- FLCN: colocalizes with, IDA (existence overlaps cytokinesis) PMID:22965878
- GDI1: located in, IDA PMID:15166316
- GEM: located in, IDA (existence overlaps mitotic anaphase; existence overlaps cytokinesis) PMID:22964304
- GNAI1: located in, IDA PMID:17635935; IEA
- GNAI2: located in, IDA PMID:17635935
- GNAI3: located in, IDA PMID:17635935; IEA
- HEPACAM2: is active in, IBA | located in, IDA PMID:22864114; IEA
- HNRNPU: located in, IDA PMID:25986610; IEA
- HSP90B1: located in, IDA PMID:15166316
- HSPA5: located in, IDA PMID:15166316
- INCENP (inner centromere protein): is active in, IBA | located in, IDA; EXP PMID:15316025; IEA
- IQGAP1: located in, IDA PMID:15166316
- IST1 (IST1 factor associated with ESCRT-III): located in, IDA PMID:19129479; IDA PMID:20719964; IEA
- JTB: is active in, IBA | located in, IDA PMID:21225229
- KATNA1: located in, IDA PMID:19261606; IEA
- KEAP1: located in, IDA PMID:15166316
- KIF13A: located in, IDA PMID:20208530; IEA
- KIF14: located in, IDA PMID:16431929; IDA PMID:20309963; EXP PMID:28892560; IEA
- KIF20A: located in, IDA PMID:15843429
- KIF20B: located in, IDA PMID:12740395; IDA PMID:17409436; ISS; IEA
- KIF23: located in, IDA PMID:11782313; IDA PMID:15197175; IDA PMID:15843429; IDA PMID:20186884; 2 more
- KIF4A: located in, IDA PMID:15166316; EXP PMID:15297875; EXP PMID:29848660; IEA
- KLHDC8B: is active in, IBA | located in, EXP PMID:19706467; IDA PMID:20107318; IEA
- KLHL9: is active in, IBA | located in, IDA PMID:19995937
- LATS1: located in, EXP PMID:10518011; IEA
- LUZP1: located in, IDA PMID:32496561; IDA PMID:32553112; IDA PMID:38009294; IEA
- MAK: located in, IDA PMID:21986944; IEA
- MAP10 (microtubule associated protein 10): is active in, IBA | located in, IDA PMID:23264731; IEA
- MAPRE3: located in, IEA; ISS PMID:17310996
- MARK4: located in, IDA (existence overlaps cytokinesis) PMID:25123532
- MICAL1: located in, IDA PMID:28230050; IEA
- MICAL3: located in, EXP PMID:27528609; IEA
- MITD1: colocalizes with, IDA PMID:23045692; IBA | located in, IMP PMID:23015756; IEA
- MPLKIP: is active in, IBA | located in, IDA PMID:17310276
- MTCL1: is active in, IBA | located in, IDA PMID:23902687; IDA PMID:33587225; IEA
- MTCL2: located in, IDA PMID:33587225; IEA
- MYH10: located in, IDA PMID:11029059
- NAT10: located in, IDA; EXP PMID:19303003; IEA
- NOAZFP: located in, IDA PMID:10593942
- NUDC: located in, IDA PMID:25789526; IEA
- OSGIN1: located in, IDA PMID:38442170; IEA
- PDXP: colocalizes with, IDA PMID:15580268
- PIK3C3: located in, IDA PMID:20208530; IEA
- PIN1: located in, IDA PMID:19638580
- PITPNM1: located in, EXP PMID:15125835; IEA
- PKN1: located in, IDA PMID:17332740; IEA
- PKN2: located in, IDA PMID:17332740; IEA
- PKP4: colocalizes with, IDA (existence overlaps cytokinesis) PMID:22965878 | located in, IDA PMID:17115030; IEA
- PLK1: located in, IDA PMID:19468300; EXP PMID:30715179; IDA PMID:41361016; IEA
- PPP1CC: located in, EXP PMID:12529430; IEA
- PRC1 (protein regulator of cytokinesis 1): located in, IDA; EXP PMID:15297875; EXP PMID:15625105; IDA PMID:17409436; 3 more
- PSRC1 (proline and serine rich coiled-coil 1): located in, IEA; ISS PMID:12427559
- RAB11FIP3: is active in, IBA | located in, IDA PMID:15601896; IDA PMID:16148947; IDA PMID:18511905; IEA
- RAB11FIP4: is active in, IBA | located in, EXP PMID:12857874; IDA PMID:15601896; IDA PMID:16148947; IEA
- RAB8A: located in, IDA PMID:22159412; IEA
- RACGAP1: is active in, IBA | located in, IDA PMID:11782313; IDA PMID:16103226; IDA PMID:18511905; IDA PMID:36825683; 2 more
- RACK1: located in, IDA PMID:15166316
- RALB: located in, IDA PMID:18756269; IEA
- RAN: located in, IDA PMID:19166812
- RAP2A: located in, EXP PMID:23894443; IEA
- RCC2 (regulator of chromosome condensation 2): located in, IDA (existence overlaps telophase) PMID:12919680; EXP PMID:1939370; EXP PMID:9914378; IEA
- SAFB: located in, IDA
- SCCPDH: located in, IDA PMID:15166316
- SEPTIN1: located in, IDA PMID:19799413; IEA
- SEPTIN12: located in, IDA PMID:18047794
- SEPTIN7: located in, IDA; IEA
- SH3GLB1: located in, IDA PMID:20643123; IEA
- SHCBP1: located in, IDA; EXP PMID:21187330; IEA
- SIRT2: located in, IDA PMID:17726514; IEA
- SLC2A1: located in, IDA PMID:15166316
- SPART: located in, IDA PMID:20719964; IEA
- SPAST: colocalizes with, IDA PMID:19000169 | located in, IDA PMID:15269182; IMP PMID:18997780; IDA PMID:21310966; EXP PMID:25390646; 1 more
- SSNA1 (SS nuclear autoantigen 1): located in, IDA PMID:25390646; IEA
- TACC1 (transforming acidic coiled-coil containing protein 1): located in, EXP PMID:21531210; IEA
- TBCK: located in, IDA PMID:24576458; IEA
- TEX14: is active in, IBA | located in, ISS; IEA
- TOPORS: located in, TAS (existence overlaps telophase) PMID:21159800
- TRAPPC14: located in, IDA PMID:30715179; IEA
- TRIOBP (TRIO and F-actin binding protein): located in, EXP PMID:22820163; IEA
- TTC19: located in, TAS PMID:20208530
- TTC23L (tetratricopeptide repeat domain 23 like): located in, EXP PMID:25751302; IEA
- TTC28: located in, IDA PMID:23036704; IEA
- URB2: located in, IDA PMID:19799413
- USP50: is active in, IBA
- USP8: is active in, IBA | located in, IDA PMID:18388320; IEA
- UVRAG: located in, IDA PMID:20643123; IEA
- VPS37B: located in, IDA PMID:19129479
- VPS4A: colocalizes with, TAS (existence overlaps cytoskeleton-dependent cytokinesis; existence overlaps actomyosin contractile ring contraction) PMID:28242692 | located in, IDA; IDA PMID:17853893; IDA PMID:19129479; IDA PMID:24814515; 2 more
- VPS4B: located in, NAS PMID:26040712
- ZFYVE19: is active in, IBA | located in, IDA PMID:24814515
- ZFYVE26: is active in, IBA | located in, IDA PMID:20208530; IEA

Genes annotated directly: located in, ISS; IEA (8):
ANKRD54 DNM2 MAP7D1 MAP7D2 OSGIN2 SVIL TXNDC9 YPEL5

Genes annotated directly: located in, IEA (15):
- RASGEF1B (RasGEF domain family member 1B)
- LZTS2 (leucine zipper tumor suppressor 2)
- TTLL12 (tubulin tyrosine ligase like 12)
- SSH1 (slingshot protein phosphatase 1)
- PTCH1 (patched 1)
- CHMP4BP1 (charged multivesicular body protein 4B pseudogene 1)
- ASPM (assembly factor for spindle microtubules)
- SPAG5 (sperm associated antigen 5)
- RHOA (ras homolog family member A)
- RNF8 (ring finger protein 8)
- NEK2 (NIMA related kinase 2)
- SEPTIN6 (septin 6)
- SEPTIN2 (septin 2)
- KATNB1 (katanin regulatory subunit B1)
- RDX (radixin)

Complexes and other annotated entities (2):
- ESCRT-III complex: colocalizes with, TAS (existence overlaps cytoskeleton-dependent cytokinesis; existence overlaps actomyosin contractile ring contraction) PMID:28242692 | located in, IDA PMID:26040712
- VPS4A/B complex: located in, NAS PMID:26040712

Further genes annotated to more specific terms (11):
EXOC2, EXOC1, PDCD6IP, CAPG, TSG101, RALA, OR2A4, EXOC4, EXOC6, CNTRL, NUP62
